Gene set: Plasma membrane part
Species: Homo sapiens
Database: Enrichr library Jensen COMPARTMENTS
Set type: proteins located in a subcellular compartment
Resource: http://compartments.jensenlab.org/

Genes (2516):
AAK1, ABCA1, ABCA2, ABCA4, ABCA7, ABCB1, ABCB11, ABCB4, ABCB5, ABCB6, ABCB8, ABCC1, ABCC11, ABCC2, ABCC3, ABCC4, ABCC5, ABCC6, ABCC8, ABCC9, ABCD4, ABCF2, ABCG1, ABCG5, ABCG8,
ABHD12, ABHD6, ABI1, ABL1, ABL2, ACE, ACKR2, ACKR4, ACP1, ACVR1, ACVR1B, ACVR1C, ACVR2A, ACVR2B, ACVRL1, ACY3, ADA, ADAM10, ADAM17, ADAM2, ADAM23, ADAM29, ADAM8, ADAM9, ADCY1,
ADCY2, ADCY3, ADCY6, ADCY9, ADCYAP1R1, ADGRA3, ADGRB1, ADGRE1, ADGRE2, ADGRE5, ADGRG1, ADGRG2, ADGRL1, ADGRL3, ADIPOR1, ADIPOR2, ADORA1, ADORA2A, ADORA2B, ADRA1A, ADRA1B, ADRA1D, ADRA2A, ADRA2B, ADRA2C,
ADRB1, ADRB2, ADRB3, ADRM1, AGER, AGTR1, AGTR2, AHCYL1, AHNAK, AHNAK2, AIF1, AIF1L, AJAP1, AKAP6, AKAP7, AKAP9, AKR1A1, AKT2, ALCAM, ALK, ALOX15, AMHR2, AMIGO1, AMN, AMOT,
AMOTL1, AMOTL2, AMPH, ANK1, ANK2, ANK3, ANKH, ANKS1B, ANO1, ANPEP, ANTXR1, ANTXR2, ANXA1, ANXA13, ANXA2, ANXA5, AP2A1, AP2A2, AP2B1, AP2M1, AP2S1, APBB1, APBB1IP, APC, APC2,
APCDD1, APH1A, APH1B, APLNR, APOM, APP, AQP1, AQP10, AQP2, AQP3, AQP4, AQP5, AQP6, AQP7, AQP8, AQP9, ARC, ARF1, ARF4, ARF6, ARHGAP32, ARHGAP44, ARHGEF18, ARHGEF2, ARHGEF4,
ARL13B, ARL2, ARL6, ARPC1A, ARPC2, ARRB1, ARRB2, ART1, ART3, ASGR1, ASIC1, ASIC2, ASIC3, ASIC4, ASPSCR1, ASTN1, ATAD1, ATF4, ATP12A, ATP13A1, ATP13A2, ATP13A3, ATP13A4, ATP13A5, ATP1A1,
ATP1A2, ATP1A3, ATP1A4, ATP1B1, ATP1B2, ATP1B3, ATP1B4, ATP2A1, ATP2A2, ATP2A3, ATP2B1, ATP2B2, ATP2B3, ATP2B4, ATP2C1, ATP2C2, ATP4A, ATP4B, ATP6AP2, ATP6V0A4, ATP6V0D1, ATP6V0D2, ATP6V1A, ATP6V1B1, ATP6V1E1,
ATP7A, ATP7B, ATP8B1, ATRN, AVPR1A, AVPR1B, AVPR2, AXIN1, AXL, B2M, B3GNT3, B4GALT1, BACE1, BBS1, BBS2, BBS4, BBS5, BBS7, BBS9, BCAM, BCAP29, BCAP31, BCL10, BCR, BDKRB1,
BDKRB2, BEST1, BEST2, BEST3, BEST4, BFAR, BIN1, BIN2, BIRC2, BLK, BMP2, BMPR1A, BMPR1B, BMPR2, BMX, BOC, BPI, BSG, BSND, BST2, BTK, BTN1A1, BTN2A1, C1QTNF1, C1QTNF5,
C2CD5, C3AR1, C3W5P5, C5, C5AR1, C5AR2, C6, C7, C8A, C8B, C8G, C9, CA11, CA2, CA4, CA9, CABP1, CACNA1A, CACNA1B, CACNA1C, CACNA1D, CACNA1E, CACNA1F, CACNA1G, CACNA1H,
CACNA1I, CACNA1S, CACNA2D1, CACNA2D2, CACNA2D3, CACNA2D4, CACNB1, CACNB2, CACNB3, CACNB4, CACNG1, CACNG2, CACNG3, CACNG4, CACNG5, CACNG6, CACNG7, CACNG8, CADM1, CADM2, CADM3, CADM4, CADPS2, CALCR, CALCRL,
CALHM1, CALHM2, CALHM3, CALHM4, CALHM5, CALHM6, CALR, CALY, CAMK2A, CAMK2D, CAMK2N1, CAPN3, CAPRIN1, CARD11, CARMIL2, CASK, CASP10, CASP3, CASP8, CASQ1, CASR, CATSPER1, CATSPER2, CATSPER3, CATSPER4,
CATSPERB, CATSPERD, CATSPERE, CATSPERG, CAV1, CAV2, CAV3, CAVIN1, CAVIN2, CAVIN3, CBL, CBLIF, CBLN1, CCKAR, CCKBR, CCR1, CCR10, CCR2, CCR3, CCR4, CCR5, CCR6, CCR7, CCR8, CCR9,
CCRL2, CD14, CD151, CD160, CD163, CD164, CD180, CD19, CD1A, CD1C, CD1D, CD1E, CD2, CD200, CD200R1, CD200R1L, CD226, CD244, CD247, CD27, CD274, CD276, CD28, CD300C, CD300LG,
CD33, CD34, CD36, CD37, CD3D, CD3E, CD3G, CD4, CD40, CD40LG, CD44, CD46, CD47, CD48, CD5, CD52, CD53, CD55, CD58, CD59, CD6, CD63, CD69, CD70, CD72,
CD74, CD79A, CD79B, CD80, CD81, CD82, CD83, CD84, CD86, CD8A, CD8B, CD9, CD96, CD99, CDC42, CDC42SE2, CDC50A, CDH1, CDH13, CDH15, CDH17, CDH2, CDH4, CDH5, CDHR1,
CDHR2, CDHR5, CDK16, CDK5, CDKL5, CDON, CEACAM1, CEACAM4, CEACAM5, CEACAM6, CEACAM8, CEL, CELSR1, CFAP126, CFL1, CFLAR, CFTR, CHMP4A, CHMP4B, CHRM1, CHRM2, CHRM3, CHRM4, CHRM5, CHRNA1,
CHRNA10, CHRNA2, CHRNA3, CHRNA4, CHRNA5, CHRNA6, CHRNA7, CHRNA9, CHRNB1, CHRNB2, CHRNB3, CHRNB4, CHRND, CHRNE, CHRNG, CHUK, CIB1, CLASP2, CLCA1, CLCA2, CLCA4, CLCN1, CLCN2, CLCN3, CLCN4,
CLCN5, CLCNKA, CLCNKB, CLDN1, CLDN12, CLDN15, CLDN19, CLDN3, CLDN4, CLDN5, CLDN6, CLDN7, CLDN8, CLEC1A, CLEC1B, CLEC2B, CLEC2D, CLEC4A, CLEC4M, CLEC5A, CLN3, CLPTM1, CLSTN1, CLSTN2, CLSTN3,
CLTA, CLTB, CLTC, CLTRN, CMKLR1, CMKLR2, CNGA1, CNGA2, CNGA3, CNGA4, CNGB1, CNGB3, CNIH2, CNIH3, CNKSR2, CNNM2, CNNM4, CNPY2, CNR1, CNR2, CNTFR, CNTN2, CNTNAP1, CNTNAP2, CNTNAP4,
COL13A1, COL17A1, COL25A1, COMT, CORIN, CORO1A, CORO1C, CPE, CPEB1, CPEB3, CPEB4, CPO, CPT1C, CR1, CRB1, CRB3, CRHR1, CRHR2, CRIPTO, CRTAM, CRYAB, CSF1R, CSF2RA, CSF2RB, CSF3R,
CSK, CSPG4, CSPG5, CTLA4, CTNNA1, CTNNA2, CTNNB1, CTSV, CTTN, CUBN, CX3CR1, CXADR, CXCL10, CXCL12, CXCL9, CXCR2, CXCR3, CXCR5, CXCR6, CYBA, CYBB, CYBRD1, CYLD, CYP4A11, CYP4F12,
CYP4F2, CYS1, CYSLTR1, CYSLTR2, CYTH1, CYTH3, DAB2IP, DAG1, DCBLD2, DCLK1, DCSTAMP, DDN, DDR1, DDR2, DEGS1, DENND1A, DGKI, DHRS3, DIABLO, DIAPH1, DISC1, DISP1, DLC1, DLG1, DLG2,
DLG3, DLG4, DLGAP1, DLGAP2, DLGAP3, DLL1, DMD, DMTN, DNAI2, DNAJA3, DNM2, DPEP1, DPP4, DPP6, DRAM2, DRD1, DRD2, DRD3, DRD4, DRD5, DRP2, DSCAM, DSG1, DSG2, DSP,
DST, DSTYK, DTNA, DTNBP1, DUOX1, DUOX2, DUSP3, DVL2, DYSF, EBP, ECE1, ECEL1, EDA, EDA2R, EDNRA, EDNRB, EEA1, EEF1A1, EFNA1, EFNA3, EFNA4, EFNA5, EFNB1, EFNB2, EFNB3,
EGFR, EHD1, EHD2, EHD3, ELAPOR1, EMB, EMP2, ENG, ENOX2, ENPEP, ENPP1, ENPP2, ENPP3, ENTPD1, EPB41L3, EPB41L5, EPCAM, EPGN, EPHA1, EPHA10, EPHA2, EPHA3, EPHA4, EPHA5, EPHA6,
EPHA7, EPHA8, EPHB1, EPHB2, EPHB3, EPHB4, EPHB6, EPN3, EPOR, EPS15, EPS15L1, EPS8, EPS8L1, EPS8L2, ERBB2, ERBB3, ERBB4, ERBIN, ERC1, ERC2, EREG, ERRFI1, ESYT2, ESYT3, EVC,
EVC2, EVI2B, EXOC1, EXOC4, EXOC7, EZR, F10, F2R, F2RL1, F2RL2, F2RL3, F3, F5H8K0, FADD, FADS2, FAF1, FAIM2, FAP, FARP1, FAS, FASLG, FAT1, FBXO45, FCAR, FCER1A,
FCER1G, FCER2, FCGR3A, FCN1, FCRL6, FER, FERMT1, FERMT2, FES, FFAR1, FFAR2, FFAR3, FFAR4, FGA, FGB, FGD2, FGD5, FGF8, FGFR1, FGFR2, FGFR3, FGFR4, FGG, FGR, FKRP,
FLOT1, FLOT2, FLRT1, FLRT2, FLRT3, FLT1, FLT3, FLT3LG, FLT4, FLVCR1, FMR1, FN1, FOLH1, FOLR1, FOLR2, FOSL1, FPR1, FPR2, FPR3, FRK, FRMPD2, FRS2, FSCN1, FSHR, FUT1,
FXYD1, FXYD2, FXYD3, FXYD4, FXYD5, FYN, FZD10, FZD3, FZD4, FZD6, FZD8, FZD9, G6PD, GABARAPL1, GABBR1, GABBR2, GABRA1, GABRA2, GABRA3, GABRA4, GABRA5, GABRA6, GABRB1, GABRB2, GABRB3,
GABRD, GABRE, GABRG1, GABRG2, GABRG3, GABRP, GABRQ, GABRR1, GABRR2, GABRR3, GAD2, GAL3ST1, GALR1, GALR2, GALR3, GAP43, GAS1, GCGR, GEM, GFRA3, GGT1, GGT2P, GGT5, GGT6, GGT7,
GGTLC1, GGTLC2, GGTLC3, GHR, GJA1, GJA10, GJA3, GJA4, GJA5, GJA8, GJA9, GJB1, GJB2, GJB3, GJB4, GJB5, GJB6, GJB7, GJC1, GJC2, GJC3, GJD2, GJD3, GJD4, GJE1,
GLRA1, GLRA2, GLRA3, GLRA4, GLRB, GM2A, GNA12, GNA13, GNA14, GNA15, GNAI1, GNAI2, GNAI3, GNAO1, GNAS, GNAT1, GNAT2, GNAT3, GNAZ, GNB1, GNB1L, GNG10, GNG11, GNG12, GNG13,
GNG2, GNG3, GNG4, GNG5, GNG7, GNG8, GNGT1, GNGT2, GNRHR, GNRHR2, GOLM1, GOPC, GP1BA, GP1BB, GP5, GP6, GP9, GPA33, GPC1, GPC3, GPC4, GPC5, GPC6, GPER1, GPHN,
GPI, GPIHBP1, GPNMB, GPR101, GPR12, GPR137B, GPR143, GPR149, GPR15, GPR152, GPR161, GPR17, GPR171, GPR176, GPR18, GPR183, GPR19, GPR20, GPR25, GPR3, GPR31, GPR32, GPR34, GPR35, GPR37,
GPR39, GPR4, GPR42, GPR50, GPR52, GPR55, GPR6, GPR65, GPR68, GPR75, GPR83, GPR84, GPR87, GPR88, GPRC5A, GPRC5C, GRB2, GRIA1, GRIA2, GRIA3, GRIA4, GRID1, GRID2, GRID2IP, GRIK1,
GRIK2, GRIK3, GRIK4, GRIK5, GRIN1, GRIN2A, GRIN2B, GRIN2C, GRIN2D, GRIN3A, GRIN3B, GRIP1, GRK1, GRK4, GRK7, GRM1, GRM2, GRM3, GRM4, GRM5, GRM6, GRM7, GRM8, GRPR, GSR,
GUCA1A, GUCA1B, GUCA1C, GUCY2D, GUCY2F, GYPB, GYPC, GYPE, GZMA, GZMB, HAS1, HAS2, HAS3, HAVCR2, HBEGF, HCAR3, HCK, HCN1, HCN2, HCN3, HCN4, HCRTR1, HCRTR2, HDAC6, HEG1,
HEPH, HFE, HHIP, HIP1R, HJV, HLA-A, HLA-B, HLA-C, HLA-DMA, HLA-DMB, HLA-DOA, HLA-DOB, HLA-DPA1, HLA-DPB1, HLA-DQA2, HLA-DRA, HLA-DRB1, HLA-DRB5, HLA-E, HLA-F, HLA-G, HMOX1, HNRNPM, HOMER1, HOMER2,
HOMER3, HPCA, HPGD, HPN, HPS1, HRH1, HRH2, HRH3, HS3ST3B1, HS6ST1, HSP90AA1, HSP90AB1, HSPA2, HTR1A, HTR1B, HTR1D, HTR1E, HTR1F, HTR2A, HTR2B, HTR2C, HTR3A, HTR3B, HTR4, HTR5A,
HTR6, HTR7, HTRA2, HVCN1, HYAL2, ICAM1, ICAM2, ICAM3, ICAM4, ICAM5, ICOS, IFIT5, IFITM5, IFNAR1, IFNAR2, IFNG, IFNGR1, IFNGR2, IFNL1, IFNLR1, IGDCC3, IGF1, IGF1R, IGF2R, IGFBP2,
IGLL1, IGLL5, IGSF5, IGSF6, IGSF9B, IKBKB, IL10RB, IL11RA, IL12RB1, IL12RB2, IL13, IL13RA1, IL15, IL17A, IL17RA, IL17RB, IL17RC, IL17RD, IL17RE, IL17REL, IL1R1, IL1RAP, IL1RAPL1, IL23R, IL27RA,
IL2RA, IL2RB, IL2RG, IL31RA, IL33R, IL36R, IL4, IL4R, IL6, IL6R, IL6ST, IL7R, IL9R, INHA, INPP5K, INSR, INSRR, IQGAP1, IQGAP3, IQSEC3, IRAG2, IRAK1, IRGM, IRS1, ITGA1,
ITGA10, ITGA11, ITGA2, ITGA2B, ITGA3, ITGA4, ITGA5, ITGA6, ITGA7, ITGA8, ITGA9, ITGAD, ITGAE, ITGAL, ITGAM, ITGAV, ITGAX, ITGB1, ITGB2, ITGB3, ITGB4, ITGB5, ITGB6, ITGB7, ITGB8,
ITK, ITLN1, ITPK1, ITPR3, JAG1, JAG2, JAK1, JAK2, JAK3, JAM2, JTB, JUP, KANK1, KCNA1, KCNA10, KCNA2, KCNA3, KCNA4, KCNA5, KCNA6, KCNA7, KCNAB1, KCNAB2, KCNB1, KCNB2,
KCNC1, KCNC2, KCNC3, KCNC4, KCND1, KCND2, KCND3, KCNE1, KCNE2, KCNE3, KCNE4, KCNE5, KCNF1, KCNG1, KCNG2, KCNG3, KCNG4, KCNH1, KCNH2, KCNH3, KCNH4, KCNH5, KCNH6, KCNH7, KCNH8,
KCNIP1, KCNIP2, KCNIP3, KCNIP4, KCNJ1, KCNJ10, KCNJ11, KCNJ12, KCNJ13, KCNJ14, KCNJ15, KCNJ16, KCNJ2, KCNJ3, KCNJ4, KCNJ5, KCNJ6, KCNJ8, KCNJ9, KCNK1, KCNK10, KCNK12, KCNK13, KCNK15, KCNK16,
KCNK17, KCNK18, KCNK2, KCNK3, KCNK4, KCNK5, KCNK6, KCNK7, KCNK9, KCNMA1, KCNMB1, KCNMB2, KCNMB3, KCNMB4, KCNN2, KCNN4, KCNQ1, KCNQ2, KCNQ3, KCNQ4, KCNQ5, KCNS1, KCNS2, KCNS3, KCNT1,
KCNT2, KCNU1, KCNV1, KCNV2, KCTD12, KCTD16, KCTD8, KDR, KHDRBS1, KIF17, KIF18A, KIFAP3, KIR2DL1, KIR2DL2, KIR2DL3, KIR2DL4, KIR3DL1, KIR3DL2, KIRREL1, KISS1, KISS1R, KIT, KL, KLB, KLHL17,
KLRC1, KLRC2, KLRD1, KLRF1, KLRF2, KLRK1, KNCN, KRAS, KRT19, KRT8, KSR1, KTN1, LAG3, LAMP1, LAMP5, LANCL1, LAPTM5, LAT, LCK, LCP1, LCP2, LCT, LDLR, LDLRAP1, LEPR,
LGALS3, LGR4, LGR5, LGR6, LHCGR, LHFPL5, LIFR, LILRB1, LILRB2, LILRB3, LIN7A, LIN7B, LIN7C, LIPE, LMAN2, LNPEP, LPAR1, LPAR2, LPAR3, LPAR4, LPAR6, LPO, LRFN1, LRFN2, LRFN3,
LRP1, LRP12, LRP2, LRP4, LRP5, LRP6, LRP8, LRRC26, LRRC32, LRRC4, LRRC4B, LRRC4C, LRRC7, LRRC8C, LRRC8D, LRRC8E, LRRK2, LRRN4, LRRTM1, LRRTM2, LRRTM3, LRRTM4, LTB4R, LTB4R2, LTBR,
LTK, LY6E, LY75, LY96, LYN, LYPD3, LYVE1, LZTS1, LZTS3, M6PR, MACF1, MAEA, MAGEE1, MAGT1, MAL, MAP2K2, MAP3K5, MAP4K2, MAP7, MAPK1, MAPK3, MAPK8IP3, MAPRE1, MARCO, MARK2,
MARVELD2, MAS1, MAS1L, MATK, MC1R, MC2R, MC3R, MC5R, MCAM, MCF2L, MCHR1, MCHR2, MCOLN1, MDGA1, MEGF10, MEGF11, MELTF, MEP1A, MEP1B, MERTK, MET, MFGE8, MFRP, MFSD2A, MGAM,
MIEN1, MINK1, MIP, MLANA, MLC1, MLNR, MMD, MME, MMP14, MMP15, MMP16, MMP17, MMP24, MPDZ, MPL, MPP1, MPP2, MPP3, MPP7, MPZ, MPZL1, MR1, MRC1, MRC2, MREG,
MRGPRD, MRGPRE, MRGPRF, MRGPRG, MRGPRX1, MRGPRX2, MRGPRX3, MRGPRX4, MS4A1, MS4A2, MSN, MSR1, MST1R, MTCL1, MTDH, MTMR2, MTNR1A, MTNR1B, MUC1, MUC12, MUC13, MUC17, MUC20, MUC3A, MUC4,
MUSK, MYH9, MYO10, MYO1A, MYO1C, MYO1D, MYO1G, MYO6, MYO7A, MYOF, MYZAP, NAALADL1, NAGPA, NAIP, NAPEPLD, NCAM1, NCF1, NCF2, NCF4, NCKAP1, NCKAP1L, NCMAP, NCR1, NCR2, NCR3,
NCS1, NCSTN, NDRG4, NDUFS7, NECTIN1, NECTIN2, NECTIN3, NECTIN4, NEDD4, NEO1, NETO1, NEU3, NEURL1, NF1, NF2, NGFR, NHERF1, NHERF2, NHERF4, NHS, NINJ2, NIPSNAP1, NIPSNAP2, NKD2, NKG7,
NLGN1, NLGN2, NLGN3, NLGN4X, NLGN4Y, NLRP10, NMBR, NME1, NMUR1, NOD1, NOD2, NOS1, NOS3, NOTCH1, NOTCH2, NOTCH4, NOX1, NOX3, NOX4, NOXA1, NOXO1, NPBWR1, NPBWR2, NPC1, NPC1L1,
NPFFR1, NPFFR2, NPHS1, NPHS2, NPNT, NPR1, NPR2, NPR3, NPSR1, NPTN, NPY1R, NPY2R, NPY4R, NPY5R, NRCAM, NRG1, NRG3, NRN1L, NRXN1, NRXN3, NSG1, NSMF, NTNG1, NTNG2, NTRK1,
NTRK2, NTRK3, NTSR1, NTSR2, NUMB, OCLN, OLFM2, OLFM3, OLR1, OPN1LW, OPN1MW2, OPN1SW, OPN3, OPN4, OPN5, OPRD1, OPRK1, OPRL1, OPRM1, OR10H1, OR10H2, OR10H3, OR10H4, OR10H5, OR10J1,
OR10J5, OR10X1, OR11A1, OR11G2, OR11H1, OR11H12, OR11H4, OR11H6, OR13F1, OR1D2, OR1E2, OR3A2, OR51F1, OR52A1, OR56A1, OR56A4, OR5T1, OR5T2, OR5T3, OR6T1, OR9A2, OR9A4, OR9G1, ORAI1, OSCP1,
OSMR, OTOA, OTOF, OTOG, OXTR, P2RX1, P2RX2, P2RX3, P2RX4, P2RX5, P2RX6, P2RX7, P2RY1, P2RY10, P2RY11, P2RY12, P2RY13, P2RY14, P2RY2, P2RY4, P2RY6, P2RY8, P4HB, PACSIN1, PACSIN2,
PAG1, PAK1, PALM, PARD6B, PATJ, PCDH1, PCDH11X, PCDH12, PCDH7, PCDH8, PCDHA1, PCDHA10, PCDHA11, PCDHA2, PCDHA3, PCDHA4, PCDHA5, PCDHA6, PCDHA7, PCDHA8, PCDHAC1, PCDHAC2, PCDHB11, PCDHB12, PCDHB15,
PCDHB2, PCDHB3, PCDHB4, PCDHB6, PCDHB8, PCSK9, PDCD1, PDCD6IP, PDE2A, PDE4A, PDE4D, PDE6A, PDE6B, PDE6G, PDE9A, PDGFB, PDGFRA, PDGFRB, PDLIM5, PDPN, PDXP, PDZD11, PDZK1, PEAR1, PEMT,
PERP, PEX19, PFKM, PGAP6, PGM5, PHB1, PHEX, PHLPP2, PI4K2A, PIANP, PICALM, PICK1, PIEZO1, PIGR, PILRA, PILRB, PIP, PIP5K1A, PIP5K1C, PJA2, PKD1, PKD1L1, PKD2, PKD2L1, PKHD1,
PKP4, PLA2G4F, PLA2R1, PLAUR, PLB1, PLD1, PLEK, PLEK2, PLEKHA1, PLEKHO1, PLET1, PLG, PLGRKT, PLPP1, PLPP2, PLPP3, PLPP4, PLPP5, PLPPR1, PLPPR2, PLPPR3, PLPPR4, PLPPR5, PLSCR1, PLVAP,
PLXNA1, PLXNA2, PLXNA3, PLXNA4, PLXNB1, PLXNB2, PLXNB3, PLXNC1, PLXND1, PMEL, PODXL, PODXL2, POPDC1, PORCN, PPP3CB, PRKAA1, PRKACA, PRKAR1A, PRKAR2A, PRKCG, PRKCI, PRKCQ, PRKCZ, PRKD1, PRKG2,
PRLHR, PROCR, PROKR1, PROKR2, PROM1, PROM2, PRPH2, PRR7, PRRG1, PRRG2, PRSS22, PRSS42P, PRSS8, PSD3, PSEN1, PSEN2, PSENEN, PTAFR, PTCH1, PTEN, PTGDR, PTGDR2, PTGER1, PTGER2, PTGER3,
PTGER4, PTGFR, PTGIR, PTGIS, PTGS2, PTH1R, PTH2R, PTK2, PTK2B, PTK6, PTK7, PTP4A1, PTPN22, PTPN3, PTPN4, PTPN6, PTPN7, PTPRA, PTPRB, PTPRC, PTPRD, PTPRF, PTPRG, PTPRH, PTPRJ,
PTPRK, PTPRM, PTPRN2, PTPRO, PTPRS, PTPRU, PTPRZ1, PVR, QRFPR, RAB13, RAB17, RAB21, RAB25, RAB26, RAB27A, RAB27B, RAB35, RAC1, RACGAP1, RACK1, RAMP1, RAMP2, RAMP3, RANGRF, RAPGEF2,
RAPGEF6, RAPSN, RASA1, RASA2, RASA3, RASA4, RASA4B, RASAL1, RASAL2, RASAL3, RASGRP2, RASGRP3, RCE1, RDH12, RDH8, RDX, REEP2, RELT, RET, RGMB, RGR, RGS1, RGS11, RGS14, RGS2,
RGS6, RGS7, RGS8, RGS9, RHAG, RHBDL1, RHBG, RHCE, RHCG, RHD, RHO, RHOA, RHOH, RIGI, RIMS1, RIMS2, RIMS4, RIPK1, RIPOR2, RNF31, RNF43, ROBO1, ROBO2, ROM1, ROR1,
ROR2, RP2, RPS3, RRH, RS1, RTBDN, RTN2, RTN4R, RTN4RL1, RTN4RL2, RUSC1, RXFP3, RXFP4, RXYLT1, RYK, RYR1, S100A10, S100A6, S100G, S100P, S1PR1, S1PR3, S1PR4, SACM1L, SAMD8,
SCARA5, SCARB1, SCIMP, SCN10A, SCN11A, SCN1A, SCN1B, SCN2A, SCN2B, SCN3A, SCN3B, SCN4A, SCN4B, SCN5A, SCN7A, SCN8A, SCN9A, SCNN1A, SCNN1B, SCNN1G, SCRIB, SCTR, SCUBE1, SDC1, SDC4,
SDCBP, SELE, SELL, SELP, SELPLG, SEMA4C, SEMA4D, SEMA4F, SEMA6A, SEMA6B, SEMA6C, SEMA6D, SEMA7A, SEPTIN2, SERPINA5, SERPINE2, SGCA, SGCB, SGCD, SGCE, SGCG, SGCZ, SGIP1, SGMS1, SGMS2,
SH2D5, SH3YL1, SHANK1, SHANK2, SHANK3, SHC1, SHC4, SHISA6, SHISA7, SHISA8, SHISA9, SHPK, SHROOM2, SHROOM3, SHROOM4, SI, SIGLEC6, SIGLEC7, SIGLEC9, SIGMAR1, SIPA1L1, SIPA1L3, SIRPB1, SIT1, SKAP1,
SLAMF1, SLC10A1, SLC10A2, SLC10A3, SLC10A4, SLC10A5, SLC10A6, SLC11A1, SLC11A2, SLC12A1, SLC12A2, SLC12A3, SLC12A4, SLC12A5, SLC12A6, SLC12A7, SLC13A1, SLC13A2, SLC13A3, SLC13A4, SLC13A5, SLC14A1, SLC14A2, SLC15A1, SLC15A2,
SLC16A1, SLC16A10, SLC16A11, SLC16A12, SLC16A13, SLC16A2, SLC16A3, SLC16A4, SLC16A5, SLC16A6, SLC16A7, SLC16A8, SLC17A1, SLC17A2, SLC17A3, SLC17A4, SLC17A5, SLC18A1, SLC18A2, SLC18A3, SLC18B1, SLC19A1, SLC19A2, SLC19A3, SLC19A4P,
SLC1A1, SLC1A2, SLC1A4, SLC1A5, SLC1A6, SLC20A1, SLC20A2, SLC22A1, SLC22A10, SLC22A11, SLC22A12, SLC22A13, SLC22A14, SLC22A16, SLC22A17, SLC22A2, SLC22A23, SLC22A24, SLC22A25, SLC22A3, SLC22A4, SLC22A5, SLC22A6, SLC22A7, SLC22A8,
SLC22A9, SLC23A1, SLC23A2, SLC24A1, SLC24A2, SLC24A3, SLC24A4, SLC25A11, SLC25A13, SLC25A14, SLC25A3, SLC25A4, SLC25A5, SLC26A1, SLC26A10P, SLC26A11, SLC26A2, SLC26A3, SLC26A4, SLC26A5, SLC26A6, SLC26A7, SLC26A8, SLC26A9, SLC27A4,
SLC27A5, SLC28A1, SLC28A2, SLC28A3, SLC29A1, SLC29A2, SLC29A4, SLC2A1, SLC2A10, SLC2A12, SLC2A13, SLC2A2, SLC2A3, SLC2A4, SLC2A5, SLC2A6, SLC2A8, SLC2A9, SLC30A1, SLC30A3, SLC30A5, SLC31A1, SLC31A2, SLC33A1, SLC33A2,
SLC34A1, SLC34A2, SLC34A3, SLC35A1, SLC35G2, SLC38A1, SLC38A2, SLC38A4, SLC38A5, SLC38A6, SLC39A10, SLC39A12, SLC39A14, SLC39A2, SLC39A4, SLC39A5, SLC39A6, SLC39A8, SLC3A1, SLC3A2, SLC40A1, SLC41A1, SLC43A1, SLC43A2, SLC46A1,
SLC4A1, SLC4A10, SLC4A11, SLC4A2, SLC4A3, SLC4A4, SLC4A5, SLC4A7, SLC4A8, SLC4A9, SLC52A1, SLC52A2, SLC52A3, SLC5A1, SLC5A10, SLC5A11, SLC5A12, SLC5A2, SLC5A3, SLC5A4, SLC5A5, SLC5A6, SLC5A7, SLC5A8, SLC5A9,
SLC60A2, SLC67A1, SLC6A1, SLC6A11, SLC6A12, SLC6A13, SLC6A14, SLC6A15, SLC6A16, SLC6A17, SLC6A18, SLC6A19, SLC6A2, SLC6A20, SLC6A3, SLC6A4, SLC6A5, SLC6A6, SLC6A7, SLC6A8, SLC6A9, SLC75A1, SLC7A1, SLC7A10, SLC7A11,
SLC7A13, SLC7A14, SLC7A2, SLC7A3, SLC7A4, SLC7A5, SLC7A6, SLC7A7, SLC7A8, SLC7A9, SLC8A1, SLC8A2, SLC8A3, SLC9A1, SLC9A3, SLC9A4, SLCO1A2, SLCO1B1, SLCO1B3, SLCO1C1, SLCO2A1, SLCO2B1, SLCO3A1, SLCO4A1, SLCO4C1,
SLCO5A1, SLCO6A1, SLITRK6, SLMAP, SMAGP, SMO, SMPD2, SNAP25, SNAP29, SNCAIP, SNPH, SNTA1, SNTB1, SNTB2, SNTG1, SNTG2, SNX18, SNX27, SNX5, SNX9, SOCS6, SORBS2, SORL1, SPA17, SPAM1,
SPATA13, SPN, SPRED1, SPRY2, SPRY4, SPTA1, SPTB, SPTBN1, SPTBN2, SPTBN5, SRC, SRCIN1, SRGAP2, SRI, SRMS, SRPX2, SSPN, SSTR1, SSTR2, SSTR3, SSTR4, SSTR5, ST14, ST3GAL5, STAB1,
STAB2, STAC, STBD1, STC1, STEAP1, STEAP1B, STEAP2, STEAP3, STEAP4, STIM1, STK26, STK39, STOM, STOML2, STRN, STX1A, STX2, STX3, STX4, STX7, STX8, STXBP2, STXBP3, STXBP5, STYK1,
SYK, SYNDIG1, SYNE1, SYNE2, SYNGAP1, SYNJ1, SYNPO, SYP, SYPL1, SYT1, SYT11, SYT13, SYT7, SYTL1, SYTL2, SYTL3, TAAR5, TACR1, TACR2, TACR3, TACSTD2, TAMALIN, TANC1, TAS2R16, TAS2R4,
TAS2R43, TAS2R46, TBC1D10C, TBXA2R, TCIRG1, TCTN2, TCTN3, TEC, TEK, TENM1, TENM2, TENM3, TENM4, TESC, TF, TFR2, TFRC, TGFA, TGFB3, TGFBR1, TGFBR2, TGFBR3, TGM2, TGM3, TH,
THBD, THBS1, THEM4, THY1, TIAM1, TIE1, TIGIT, TIRAP, TJP1, TLN1, TLR1, TLR10, TLR2, TLR3, TLR4, TLR5, TLR6, TLR7, TLR9, TM2D1, TM4SF1, TM4SF5, TM7SF2, TM9SF2, TMBIM6,
TMC1, TMED10, TMEM11, TMEM114, TMEM123, TMEM130, TMEM150A, TMEM150B, TMEM150C, TMEM17, TMEM231, TMEM235, TMEM240, TMEM245, TMEM67, TMPRSS11A, TMPRSS11B, TMPRSS11D, TMPRSS11E, TMPRSS11F, TMPRSS2, TMPRSS9, TMUB1, TNF, TNFRSF10A,
TNFRSF10B, TNFRSF10C, TNFRSF10D, TNFRSF11A, TNFRSF11B, TNFRSF13B, TNFRSF13C, TNFRSF14, TNFRSF18, TNFRSF1A, TNFRSF1B, TNFRSF21, TNFRSF25, TNFRSF4, TNFRSF6B, TNFRSF8, TNFRSF9, TNFSF10, TNFSF11, TNFSF12, TNFSF15, TNFSF4, TNFSF8, TNIK, TNK1,
TNK2, TOLLIP, TPBG, TPM1, TPO, TPSG1, TRABD2A, TRABD2B, TRADD, TRAF2, TRAF3, TRAF5, TRAF6, TRAT1, TREH, TRHDE, TRHR, TRIM27, TRIP10, TRO, TRPA1, TRPC1, TRPC3, TRPC4, TRPC5,
TRPC6, TRPC7, TRPM1, TRPM2, TRPM6, TRPM8, TRPV1, TRPV2, TRPV3, TRPV4, TRPV5, TRPV6, TSHR, TSPAN1, TSPAN11, TSPAN12, TSPAN13, TSPAN14, TSPAN15, TSPAN16, TSPAN17, TSPAN18, TSPAN19, TSPAN2, TSPAN3,
TSPAN31, TSPAN32, TSPAN33, TSPAN4, TSPAN5, TSPAN6, TSPAN7, TSPAN8, TSPAN9, TSPEAR, TTC8, TTYH1, TUSC3, TWF1, TXK, TYK2, TYRO3, TYROBP, UGT1A1, ULBP1, ULBP2, ULBP3, UMOD, UMODL1, UNC13A,
UNC13C, UNC5A, UPK1A, UPK1B, UPK2, UPK3A, USH2A, USP8, UTRN, UTS2R, VAMP1, VAMP2, VAMP3, VAMP5, VANGL1, VANGL2, VASP, VCAM1, VIPR1, VIPR2, VSIG2, VTCN1, VTN, VWC2, VWC2L,
WLS, WNT3A, WWC1, XCR1, XG, XPR1, YES1, YKT6, ZAP70, ZC4H2, ZDHHC17, ZDHHC2, ZFYVE27, ZNRF2, ZNRF3, ZYX
